# membrane assembly (GO:0071709)

Organism: Mus musculus
Source: miEAA, GO Annotations indirect mature

microRNAs (14):
- mmu-miR-425-5p
- mmu-miR-223-3p
- mmu-miR-181a-5p
- mmu-miR-144-3p
- mmu-miR-297a-5p
- mmu-miR-758-3p
- mmu-miR-335-3p
- mmu-miR-677-5p
- mmu-miR-362-5p
- mmu-miR-15a-5p
- mmu-miR-24-3p
- mmu-miR-340-5p
- mmu-miR-383-5p
- mmu-miR-9-5p
